COV362
Homo sapiens, Enrichr library DepMap WG CRISPR Screens Broad CellLines 2019

Set type: genes whose CRISPR knockout reduces the fitness of a cancer cell line
Resource: https://depmap.org/

Genes (323):
LUC7L2, KPNA6, FOXK1, TMED10, WDR62, LIN52, INPP5A, WDR48, LINC02875, SREK1, ANKH, FANCF, FAM219A, VPS4A, EPS8L3, ZC3H11A, ZNF143, FAAP24, USP17L5, TEPSIN, CPAMD8, GGTLC1, COG7, ENSA, RRAGA,
RREB1, TPBGL, EMC2, ADSS2, FANCD2, PDS5A, ZNF367, SMARCC1, KPNA2, PPP2R2A, IQCC, CEACAM6, LTB4R2, EPSTI1, IER3IP1, GLRX3, NSRP1, MEX3A, DGCR8, UTP6, SCAF4, NAA30, GPATCH1, SLBP, S100A11,
PNISR, FANCM, SLC38A2, AAAS, RHOA, CCDC12, MBD3L2, POLE4, PDCL, FUBP1, OSBP, MSL1, CIP2A, PPME1, IHO1, BRD8, SNRPA, COX11, GPI, WDR83OS, SLC25A1, CWC25, SCNM1, EMC6, LARP4,
XRCC1, KIF20B, YJEFN3, HK2, POLE3, CCDC144A, KCTD10, CHTF18, SNRPB2, IFNLR1, GFPT1, RMI2, CTAGE9, GPR61, DND1, ZFR, ZNF133, NDUFB7, STRA13, ESCO2, CHD8, FCGR1BP, KRTAP5-9, ASH2L, KNTC1,
SUDS3, SPTSSA, WDR88, CPAP, DPF2, YAF2, CTSF, TSC22D2, PRPF39, ALDH18A1, INTS12, CEP68, WDR59, ARMC6, USH1G, ZNF335, NUFIP1, SEPHS1, ANKS6, NDUFS3, FANCG, ACTR5, TPH2, DPPA5, NPIPA5,
RPL35A, AHCYL1, ATP6V0A2, H4C15, GTF2I, CBLN1, TIPRL, LCN10, REXO2, CDK12, TAF12, TWF1, SMAGP, RBX1, FCHO2, CYFIP1, LIG3, ALG12, C8orf33, MT2A, IREB2, IPO5, DDX19B, KRTAP9-4, VPS37C,
GOLGA6L10, ZNF506, PXN, PGPEP1, OGA, COG6, LENG1, GEMIN2, SERF2, DPH2, P2RY6, PRAMEF5, FAAP20, TAF1A, DDN, NSMCE4A, SLC25A28, NFATC2IP, C17orf58, KDSR, CCL26, SETD5, RFFL, ATP5PO, EAF1,
PDCD6IP, MTRNR2L1, H2BC3, STOML2, MDC1, ELOF1, NUP37, XPOT, TUBD1, USP19, GTF2F1, ATP5PF, DHX35, RNASEH2A, NRBF2, SLC2A1, GOLGA6L6, ZNHIT1, MCM10, RNF41, DET1, TPM4, CSH2, MYF5, ATXN7L3,
YPEL1, ATG101, WDR83, SETX, MED31, RFC1, CLUH, MARCHF9, SUCO, UPF3A, OGFOD1, TMEM127, PTMA, H2AC14, AMD1, GGT1, UBE2Q1, HCRTR1, ZNF658, SET, BORCS8, ENY2, AKR7A3, TROAP, APC,
FRG1, CAMLG, RFK, C12orf56, SLC68A1, HELB, EXOC2, PRODH, LARP1, NCOA4, MZF1, AP2A1, TRIP13, CENPP, NUP58, ATP5F1A, ILK, OR4N2, DNAJA1, WBP4, FLII, OR2A1, MMAB, GPC2, HOXD11,
IPPK, ABT1, DMKN, SLC25A22, SGCE, USP14, SNAP29, WASHC3, OR6C6, DPH1, NDUFA13, NXT1, ATP6V0D1, UCHL5, TNS3, MIMS1, GABPB2, MMP17, FAM76B, KMT2D, DNAJC19, ZSWIM7, FDX2, ZNF511, ESPN,
SMARCA4, UBE2J2, TMEM97, BTF3, TM9SF3, GET4, EGLN1, FIS1, SLX9, METTL23, RBM4, TRIM49C, PLEKHN1, PSAT1, POLR1G, ANKRD11, FANCC, ACTR3, PALB2, ASF1B, CYB5R4, LCMT1, TESK1, TMEM167A, ZC3H13,
FANCA, ZZZ3, AP2B1, MCRS1, VPS54, TMEM41B, MICOS13, GTF2H2, NUP50, CENPS, DNMT1, KRTAP19-3, PEX1, PUM1, H2BC21, ATP1B3, RAD1, SPDYE1, VPS52, C19orf67, H2BC10, BCAN, CASC3
